Charcot-Marie-Tooth disease type 3
Xenopus laevis, Alliance of Genome Resources disease annotations

A Charcot-Marie-Tooth disease that is characterized by motor and sensory peripheral neuropathies caused by demyelination.

Identifier: DOID:0050540
Synonyms: CMT3; Dejerine Sottas disease; Dejerine-Sottas hypertrophic neuropathy; Dejerine Sottas neuropathy; Dejerine-Sottas neuropathy, autosomal dominant; Dejerine Sottas syndrome
Parent terms: is a autosomal dominant disease; is a autosomal recessive disease; is a Charcot-Marie-Tooth disease
Evidence codes: IEA electronic annotation

Associated genes (7):
- mpz.S (myelin protein zero S homeolog): implicated via orthology, IEA based on MPZ (Hsa)
- pmp22.L (peripheral myelin protein 22 L homeolog): implicated via orthology, IEA based on PMP22 (Hsa)
- prx.S (periaxin S homeolog): implicated via orthology, IEA based on PRX (Hsa)
- prx.L (periaxin L homeolog): implicated via orthology, IEA based on PRX (Hsa)
- pmp22.S (peripheral myelin protein 22 S homeolog): implicated via orthology, IEA based on PMP22 (Hsa)
- egr2.L (early growth response 2 L homeolog): implicated via orthology, IEA based on EGR2 (Hsa)
- mpz.L (myelin protein zero L homeolog): implicated via orthology, IEA based on MPZ (Hsa)
